ACSS1
Homo sapiens, miEAA, NPInter mature

microRNAs (2):
hsa-miR-25-3p, hsa-miR-125b-5p
